Organism: Saccharomyces cerevisiae
Source: YeastEnrichr library GO Biological Process 2018
Set type: genes annotated to a Gene Ontology biological process

Genes (10):
PCL10 PCL6 PCL7 PCL8 PHO85 PIG1 PIG2 PSK1 PSK2 SAK1

Set: regulation of glycogen biosynthetic process (GO:0005979)
